Phenotype: External ophthalmoplegia
Species: Homo sapiens
Database: Human Phenotype Ontology gene annotations
Description: Paralysis of the external ocular muscles.
Identifier: HP:0000544
Synonyms: Chronic progressive external ophthalmoplegia; CPEO; Ophthalmoplegia externa; Paralysis or weakness of muscles within or surrounding outer part of eye; Progressive paralysis or weakness of muscles of eye motility; Progressive paralysis or weakness of muscles of eye movement
Parent terms: is a Ophthalmoplegia
Child terms with annotated genes: Progressive external ophthalmoplegia (44); Nonprogressive restrictive external ophthalmoplegia (6); Restrictive external ophthalmoplegia (2)

Genes with this phenotype in their diseases (44):
- ABCD3 (ATP binding cassette subfamily D member 3): (OMIM:621446, 14/20)
- ACADS (acyl-CoA dehydrogenase short chain): short chain acyl-CoA dehydrogenase deficiency (OMIM:201470, 1/10)
- ATG7 (autophagy related 7): spinocerebellar ataxia, autosomal recessive 31 (OMIM:619422, 1/12)
- ATXN3 (ataxin 3): Machado-Joseph disease (OMIM:109150, 34/57)
- BIN1 (bridging integrator 1): Autosomal dominant centronuclear myopathy (ORPHA:169189, occasional)
- DNM2 (dynamin 2): Autosomal dominant centronuclear myopathy (ORPHA:169189, occasional); autosomal dominant centronuclear myopathy (OMIM:160150)
- FA2H (fatty acid 2-hydroxylase): hereditary spastic paraplegia 35 (OMIM:612319, occasional)
- FRG1 (FSHD region gene 1): facioscapulohumeral muscular dystrophy 1 (OMIM:158900)
- GIPC1 (GIPC PDZ domain containing family member 1): oculopharyngodistal myopathy 2 (OMIM:618940, 11/12)
- HPDL (4-hydroxyphenylpyruvate dioxygenase like): neurodevelopmental disorder with progressive spasticity and brain white matter abnormalities (OMIM:619026, 1/12)
- LIG3 (DNA ligase 3): Mitochondrial neurogastrointestinal encephalomyopathy (ORPHA:298, very frequent)
- LRP12 (LDL receptor related protein 12): oculopharyngodistal myopathy 1 (OMIM:164310, 4/5)
- LYRM7 (LYR motif containing 7): mitochondrial complex III deficiency nuclear type 8 (OMIM:615838, 3/7)
- MFF (mitochondrial fission factor): encephalopathy due to defective mitochondrial and peroxisomal fission 2 (OMIM:617086, 3/4); MFF-related encephalopathy due to mitochondrial and peroxisomal fission defect (ORPHA:485421, frequent)
- MTM1 (myotubularin 1): X-linked myotubular myopathy (OMIM:310400)
- MTMR14 (myotubularin related protein 14): Autosomal dominant centronuclear myopathy (ORPHA:169189, occasional); autosomal dominant centronuclear myopathy (OMIM:160150)
- MTRFR (mitochondrial translation release factor in rescue): combined oxidative phosphorylation defect type 7 (OMIM:613559, 2/3)
- MYF5 (myogenic factor 5): ophthalmoplegia, external, with rib and vertebral anomalies (OMIM:618155, 5/5)
- MYF6 (myogenic factor 6): Autosomal dominant centronuclear myopathy (ORPHA:169189, occasional)
- NDUFAF2 (NADH:ubiquinone oxidoreductase complex assembly factor 2): mitochondrial complex I deficiency, nuclear type 10 (OMIM:618233, very rare)
- NFU1 (NFU1 iron-sulfur cluster scaffold): hereditary spastic paraplegia 93 (OMIM:620938, 1/8)
- NSUN3 (NOP2/Sun RNA methyltransferase 3): combined oxidative phosphorylation deficiency 48 (OMIM:619012, 1/1)
- NUTM2B-AS1 (NUTM2B antisense RNA 1): Oculopharyngeal Myopathy with Leukoencephalopathy 1 (OMIM:618637, 3/4)
- POLG (DNA polymerase gamma, catalytic subunit): Mitochondrial neurogastrointestinal encephalomyopathy (ORPHA:298, very frequent); Autosomal dominant progressive external ophthalmoplegia (ORPHA:254892, very frequent); sensory ataxic neuropathy, dysarthria, and ophthalmoparesis (OMIM:607459, 6/7); 1 more
- POLG2 (DNA polymerase gamma 2, accessory subunit): Autosomal dominant progressive external ophthalmoplegia (ORPHA:254892, very frequent)
- RILPL1 (Rab interacting lysosomal protein like 1): oculopharyngodistal myopathy 4 (OMIM:619790, 8/10)
- RRM1 (ribonucleotide reductase catalytic subunit M1): Autosomal recessive progressive external ophthalmoplegia (ORPHA:254886, frequent)
- RRM2B (ribonucleotide reductase regulatory TP53 inducible subunit M2B): Mitochondrial neurogastrointestinal encephalomyopathy (ORPHA:298, very frequent); Autosomal dominant progressive external ophthalmoplegia (ORPHA:254892, very frequent); mitochondrial DNA depletion syndrome 8a (OMIM:612075)
- RYR1 (ryanodine receptor 1): congenital multicore myopathy with external ophthalmoplegia (OMIM:255320); Congenital multicore myopathy with external ophthalmoplegia (ORPHA:98905, frequent); Autosomal dominant centronuclear myopathy (ORPHA:169189, occasional)
- SALL4 (spalt like transcription factor 4): IVIC syndrome (OMIM:147750)
- SCN4A (sodium voltage-gated channel alpha subunit 4): congenital myasthenic syndrome 16 (OMIM:614198, 1/1); congenital myopathy 22A, classic (OMIM:620351, 1/1)
- SDHA (succinate dehydrogenase complex flavoprotein subunit A): Isolated succinate-CoQ reductase deficiency (ORPHA:3208, very rare)
- SDHAF1 (succinate dehydrogenase complex assembly factor 1): Isolated succinate-CoQ reductase deficiency (ORPHA:3208, very rare)
- SDHB (succinate dehydrogenase complex iron sulfur subunit B): Isolated succinate-CoQ reductase deficiency (ORPHA:3208, very rare)
- SDHD (succinate dehydrogenase complex subunit D): Isolated succinate-CoQ reductase deficiency (ORPHA:3208, very rare)
- SLC19A3 (solute carrier family 19 member 3): biotin-responsive basal ganglia disease (OMIM:607483)
- SLC25A4 (solute carrier family 25 member 4): Autosomal dominant progressive external ophthalmoplegia (ORPHA:254892, very frequent)
- SLC52A3 (solute carrier family 52 member 3): Brown-Vialetto-van Laere syndrome 1 (OMIM:211530, 1/9)
- STIM1 (stromal interaction molecule 1): myopathy, tubular aggregate, 1 (OMIM:160565, 2/11)
- STUB1 (STIP1 homology and U-box containing protein 1): autosomal recessive spinocerebellar ataxia 16 (OMIM:615768, 2/6)
- TK2 (thymidine kinase 2): Autosomal recessive progressive external ophthalmoplegia (ORPHA:254886, frequent)
- TOP3A (DNA topoisomerase III alpha): Autosomal recessive progressive external ophthalmoplegia (ORPHA:254886, frequent)
- TWNK (twinkle mtDNA helicase): Autosomal dominant progressive external ophthalmoplegia (ORPHA:254892, very frequent); sensory ataxic neuropathy, dysarthria, and ophthalmoparesis (OMIM:607459, 6/7)
- TYMP (thymidine phosphorylase): Mitochondrial neurogastrointestinal encephalomyopathy (ORPHA:298, very frequent)

Further genes annotated to more specific terms (36):
MT-TW MT-ND5 MT-TQ MT-ND1 MT-TN MT-CO1 MT-TK MT-CO2 KIF21A MT-CO3 POLRMT MT-ATP8 DNA2 MT-TH MT-ND4 APTX TUBB2B NOTCH2NLC C1QBP MT-TT MT-TF TAMM41 MGME1 PHOX2A RNASEH1
MT-TS2 VARS2 MT-TL2 TUBA1A TUBB3 COL25A1 DGUOK MT-ND6 MT-TS1 OPA1 MT-TL1
